Organism: Homo sapiens
Source: Probes & Drugs

Targets (8):
- KCNH2 (potassium voltage-gated channel subfamily H member 2): cellular pActivity 4.46
- CYP2D6 (cytochrome P450 family 2 subfamily D member 6 (gene/pseudogene)): biochemical pActivity 4.5
- CYP2C9 (cytochrome P450 family 2 subfamily C member 9): biochemical pActivity 4.98
- CYP51A1 (cytochrome P450 family 51 subfamily A member 1): biochemical pActivity 9.0
- CYP3A4 (cytochrome P450 family 3 subfamily A member 4): biochemical pActivity 7.4
- CYP2C19 (cytochrome P450 family 2 subfamily C member 19): biochemical pActivity 4.89
- ERG11: inhibitor; drug target
- CYP1A2 (cytochrome P450 family 1 subfamily A member 2): biochemical pActivity 4.22

Compound: ALBACONAZOLE
